# transforming growth factor beta receptor signaling pathway (GO:0007179)

Organism: Danio rerio
Source: FishEnrichr library GO Biological Process GeneRIF Predicted zscore
Set type: genes predicted for the term from their co-expression with genes already linked to it

Genes (81):
tcf21, sppl3, tbx16, pnrc2, efnb2b, racgap1, cdh5, socs3a, chd8, ncapd2, tdgf1, irx7, epb41l5, pip5k1aa, ror2, micall2a, grhl3, lft2, llgl2, ctnnb2, acvr1l, tnpo2a, desi2, gas2l3, wnt8a,
sass6, snai1a, ctcf, elovl7b, lft1, ncaph, sox7, cdt1, dharma, gata5, akap12b, trpv4, rbpja, axin1, slc16a3b, has2, ninl, dtl, mxtx2, prdm1a, caprin2, ddx39ab, uhrf1, nucleolin, dvl2,
epas1b, fermt2, ccne1, chd7, cdc25b, foxh1, rac1a, stra6, smad5, pou5f3, slc43a1a, eng, anln, vrtn, pak4, itga5, klf17, pmelb, kif7, cnot8, hdac1, avd, sall4, hcfc1a, gdf9,
irag2, brd2a, her5, wnt11, tbp, nanog
